LINC2194
Homo sapiens, Enrichr library lncHUB lncRNA Co-Expression

Set type: genes whose expression correlates most with the named gene across public RNA-seq samples
Resource: https://amp.pharm.mssm.edu/lnchub/

Genes (100):
- ADAM30 (ADAM metallopeptidase domain 30)
- ANKRD30BL (ankyrin repeat domain 30B like)
- ASB18 (ankyrin repeat and SOCS box containing 18)
- ATP5F1D (ATP synthase F1 subunit delta)
- BCL2L2-PABPN1 (BCL2L2-PABPN1 readthrough)
- C20orf173 (chromosome 20 open reading frame 173)
- CATSPER4 (cation channel sperm associated 4)
- CBLL2 (Cbl proto-oncogene like 2)
- CCT8L2 (chaperonin containing TCP1 subunit 8 like 2)
- CD160 (CD160 molecule)
- CRX (cone-rod homeobox)
- CST8 (cystatin 8)
- CYLC2 (cylicin 2)
- DAOA (D-amino acid oxidase activator)
- DEFB105A (defensin beta 105A)
- DEFB107A (defensin beta 107A)
- DEFB116 (defensin beta 116)
- DEFB118 (defensin beta 118)
- DEPDC4 (DEP domain containing 4)
- DKKL1 (dickkopf like acrosomal protein 1)
- EXD1 (exonuclease 3'-5' domain containing 1)
- FAM221B (family with sequence similarity 221 member B)
- GALNTL5 (polypeptide N-acetylgalactosaminyltransferase like 5)
- GJD4 (gap junction protein delta 4)
- GLT6D1 (glycosyltransferase 6 domain containing 1)
- GOLGA6A (golgin A6 family member A)
- GOLGA6B (golgin A6 family member B)
- GOLGA6C (golgin A6 family member C)
- GOLGA6D (golgin A6 family member D)
- GOLGA8F (golgin A8 family member F)
- GOLGA8G (golgin A8 family member G)
- GSTT4 (glutathione S-transferase theta 4)
- KCNJ14 (potassium inwardly rectifying channel subfamily J member 14)
- KIR3DX1 (killer cell immunoglobulin like receptor, three Ig domains X1 (pseudogene))
- KRTAP27-1 (keratin associated protein 27-1)
- LENG9 (leukocyte receptor cluster member 9)
- LYPD4 (LY6/PLAUR domain containing 4)
- METTL26 (methyltransferase like 26)
- MGAT4D (MGAT4 family member D)
- MXD3 (MAX dimerization protein 3)
- NCR1 (natural cytotoxicity triggering receptor 1)
- NFILZ (NFIL3 like basic leucine zipper)
- OR10G3 (olfactory receptor family 10 subfamily G member 3)
- OR10K1 (olfactory receptor family 10 subfamily K member 1)
- OR10K2 (olfactory receptor family 10 subfamily K member 2)
- OR10W1 (olfactory receptor family 10 subfamily W member 1)
- OR11A1 (olfactory receptor family 11 subfamily A member 1)
- OR12D3 (olfactory receptor family 12 subfamily D member 3)
- OR1A1 (olfactory receptor family 1 subfamily A member 1)
- OR1A2 (olfactory receptor family 1 subfamily A member 2)
- OR2AT4 (olfactory receptor family 2 subfamily AT member 4)
- OR2B3 (olfactory receptor family 2 subfamily B member 3)
- OR4C5 (olfactory receptor family 4 subfamily C member 5)
- OR4D11 (olfactory receptor family 4 subfamily D member 11)
- OR4D5 (olfactory receptor family 4 subfamily D member 5)
- OR4D9 (olfactory receptor family 4 subfamily D member 9)
- OR4K14 (olfactory receptor family 4 subfamily K member 14)
- OR4K2 (olfactory receptor family 4 subfamily K member 2)
- OR51V1 (olfactory receptor family 51 subfamily V member 1)
- OR5A1 (olfactory receptor family 5 subfamily A member 1)
- OR5AC2 (olfactory receptor family 5 subfamily AC member 2)
- OR5AP2 (olfactory receptor family 5 subfamily AP member 2)
- OR5BS1 (olfactory receptor family 5 subfamily BS member 1)
- OR5W2 (olfactory receptor family 5 subfamily W member 2)
- OR6C65 (olfactory receptor family 6 subfamily C member 65)
- OR6C75 (olfactory receptor family 6 subfamily C member 75)
- OR6Q1 (olfactory receptor family 6 subfamily Q member 1)
- OR6S1 (olfactory receptor family 6 subfamily S member 1)
- OR7A17 (olfactory receptor family 7 subfamily A member 17)
- OR8K1 (olfactory receptor family 8 subfamily K member 1)
- OR9Q1 (olfactory receptor family 9 subfamily Q member 1)
- P2RY11 (purinergic receptor P2Y11)
- PAXX (PAXX non-homologous end joining factor)
- PCDHB1 (protocadherin beta 1)
- PRAMEF18 (PRAME family member 18)
- PROP1 (PROP paired-like homeobox 1)
- PRSS37 (serine protease 37)
- RBMX2 (RNA binding motif protein X-linked 2)
- SF3A2 (splicing factor 3a subunit 2)
- SHOX (SHOX homeobox)
- SLC19A4P (solute carrier family 19 member 4, pseudogene)
- SLC35G3 (solute carrier family 35 member G3)
- SLC35G4 (solute carrier family 35 member G4)
- SLC35G5 (solute carrier family 35 member G5)
- SLC36A3 (solute carrier family 36 member 3)
- SNRPA (small nuclear ribonucleoprotein polypeptide A)
- SNRPD1 (small nuclear ribonucleoprotein D1 polypeptide)
- SPATA3 (spermatogenesis associated 3)
- SREK1IP1 (SREK1 interacting protein 1)
- TAAR5 (trace amine associated receptor 5)
- TERB1 (telomere repeat binding bouquet formation protein 1)
- TEX54 (testis expressed 54)
- TMEM225 (transmembrane protein 225)
- TMEM271 (transmembrane protein 271)
- TMPRSS12 (transmembrane serine protease 12)
- TRIM75 (tripartite motif containing 75)
- UBXN11 (UBX domain protein 11)
- VPREB1 (V-set pre-B cell surrogate light chain 1)
- ZCCHC13 (zinc finger CCHC-type containing 13)
- ZIM3 (zinc finger imprinted 3)
